GO term: cellular response to dehydroepiandrosterone
Species: Homo sapiens
Database: Gene Ontology annotations
Description: Any process that results in a change in state or activity of a cell (in terms of movement, secretion, enzyme production, gene expression, etc.) as a result of a dehydroepiandrosterone stimulus.
Identifier: GO:1903495
Parent terms: is a cellular response to lipid; is a cellular response to alcohol; is a cellular response to ketone; is a response to dehydroepiandrosterone
Aspect: biological process
Evidence codes: IEA electronic annotation

Genes annotated directly (1):
- UCP1 (uncoupling protein 1): involved in, IEA
